gamma-butyrobetaine dioxygenase activity
Canis lupus familiaris, Gene Ontology annotations

Catalysis of the reaction: 2-oxoglutarate + 4-(trimethylammonio)butanoate + O2 = carnitine + CO2 + succinate.

Identifier: GO:0008336
Synonyms: g-butyrobetaine dioxygenase activity; gamma-butyrobetaine,2-oxoglutarate dioxygenase activity
Parent terms: is a 2-oxoglutarate-dependent dioxygenase activity
Aspect: molecular function
Evidence codes: IEA electronic annotation

Genes annotated directly (1):
- BBOX1 (gamma-butyrobetaine hydroxylase 1): enables, IEA
